KMT2C
Homo sapiens, miEAA, NPInter mature

microRNAs (34):
- hsa-miR-30d-3p
- hsa-miR-20a-3p
- hsa-miR-30e-3p
- hsa-miR-17-3p
- hsa-miR-302d-3p
- hsa-miR-139-3p
- hsa-miR-373-3p
- hsa-miR-106a-3p
- hsa-miR-520e-3p
- hsa-miR-520b-3p
- hsa-miR-30a-3p
- hsa-miR-3681-3p
- hsa-miR-526b-3p
- hsa-miR-615-3p
- hsa-miR-520c-3p
- hsa-miR-302a-3p
- hsa-miR-20b-3p
- hsa-miR-30c-1-3p
- hsa-miR-520d-3p
- hsa-miR-302b-3p
- hsa-miR-216a-3p
- hsa-miR-15b-5p
- hsa-miR-93-3p
- hsa-miR-302c-3p
- hsa-miR-372-3p
- hsa-miR-519d-3p
- hsa-miR-106b-3p
- hsa-miR-186-3p
- hsa-miR-520a-3p
- hsa-miR-708-3p
- hsa-miR-652-3p
- hsa-miR-30b-3p
- hsa-miR-302e
- hsa-miR-486-3p
